infantile liver failure syndrome 1
Xenopus tropicalis, Alliance of Genome Resources disease annotations

An infantile liver failure syndrome that has material basis in homozygous mutation in the LARS gene (LARS1) on chromosome 5q32.

Identifier: DOID:0080717
Synonyms: acute infantile liver failure-multisystemic involvement syndrome; ILFS1; LARS1-RELATED CONDITION
Parent terms: is a autosomal recessive disease; is a infantile liver failure syndrome
Evidence codes: IEA electronic annotation

Associated genes (1):
- lars1 (leucyl-tRNA synthetase 1): implicated via orthology, IEA based on LARS1 (Hsa), lars1b (Dre)
